Experiment (factor, cell type, genome): ZBTB33 HEPG2 HG19
Species: Homo sapiens
Database: ChEA3, ENCODE ChIP-seq library
Content: genes bound by the factor in one ENCODE ChIP-seq experiment

Putative targets (1208):
NUP93 SNAR-C3 MRPS22 ZYG11A PPIAL4A SULT1A3 WDR73 RPS7 SNX5 CAMK2D TUT4 PIGN DRG1 H1-4 NOP16 ESS2 DIS3 SNORD58A SNORD24 PRDX4 NRBF2 PROM1 KSR2 CDC20 MCM3AP
SUV39H1 DLX1 ZFP91 TMEM127 MOB4 CAND1 PABPC4 H2AC20 PEX11B MIR3184 SERBP1 CT45A5 CD320 THOC6 DHX37 ZNF416 ZKSCAN2 LIN7C MYEF2 FAM138C ZNF260 ZNF136 CHST7 UPF3B RAD51D
PRR20B TBC1D3P1-DHX40P1 ZNF566 RAD51 TLCD1 POLR1C STXBP4 FGFR1OP2 REV3L TIMM10B GOLM2 TERC SEPTIN7 RPL7A RCC1 DPH6 RPS19 ZBTB2 MCM4 RNF123 VTI1B ZCCHC14 FAM86B1 PPM1D LTV1
ZNF790 ARFIP2 MIR1908 CCDC122 SRRT AGBL3 SEC22C STK38L SAR1A MRPS25 GLCE NT5DC2 SAXO2 PABIR1 H1-10 ATAD3A FANCC WASH7P UPF3A SNAR-A12 FAM135A TBC1D3C ILF2 EXO5 MIR3912
MED1 DCAF1 UFC1 DTYMK EXOSC3 ANP32E FAM182B FAM76A PRR20D MIR3193 PTPN4 FLVCR1-DT CDK12 TBC1D3B EIF1AD KNTC1 MICU3 METTL8 RAB5C RPS15A MALAT1 TUBGCP6 AKAP11 CIP2A FGF7P6
SLC12A2 NKAP MIR4738 QRICH1 RRAS SACM1L BCAP31 PIGP RBAK RPL17 SCAMP5 PRPF40B TMED2 HIBCH WWOX DCAF8 H2AC14 ZBTB25 NECAP1 ATF2 HSPB6 MAPK14 MEIG1 SMC1A ZNF629
SCAF1 INAFM1 MCCC2 SETD1B ABCC10 TRUB1 DNAJC27 H2BC17 DENR MICU2 PEBP1 CCNH CCNC TAF1B DSE STK11IP ASH2L TGOLN2 ATF6B MOB1A SMN2 SUGT1 TTC23 LRR1 EP400P1
DCTN2 GNRHR2 NPRL3 PRC1 PYROXD1 RPS11 SLC45A4 USP53 TBC1D3 AFG3L1P FADS1 BZW1 CT45A2 TAF7 MTRNR2L1 CIAO1 TDRKH SNORA64 SMNDC1 RIC8B ARID4B TMEM11 ZMYM3 ZNF420 RBM15
CNPY2 TRAF3IP2-AS1 GRB2 PAFAH2 DCAF17 SNAR-C1 TBC1D17 CARF H2AC13 SNAR-C5 STAT1 HOMER1 SNORD36B TMEM143 PEX26 SLX1B BOLA2B ZCCHC3 TMEM209 SSBP4 ANG LAMP1 PDPR EIF4A2 ANKRD36
PIGW EFHC1 CAMK2G NOC3L CARMIL1 ZFHX2 DGUOK TFPT ARPC4-TTLL3 ZBTB20 HEXD CYC1 FAM138B KPNA2 PRKDC AKAP1 GDI2 H2BP1 CUL5 TMEM14C HNRNPH3 TBCCD1 MTRNR2L10 ANXA7 NDUFA7
GNL3L NDUFB6 FTCDNL1 RAD9B PURA H2BC3 H2BC5 EPB41L2 CCAR2 WDR77 TTI2 PRAMEF9 RPP38 PPP4R3B ATE1 ZNF345 ERI2 ZNF568 GSK3A THAP2 TFRC FTO ABCC6P2 PPIAL4E SMARCAD1
TCEANC2 CENPT CALM1 PXMP2 WASHC1 H2BC13 TAB2 SLC12A2-DT NOMO3 SEC61A1 SNORD42B CAPN7 WDR27 DNAJA3 PTPN1 H3C15 RMI1 GGPS1 WDR74 STRIP1 PARG ZNF764 METTL3 POLR1B RPS3A
ABI1 HSPH1 METTL2B KLHL8 ERH EIF5 EP400 GJD3 CYB5D1 TFIP11 REXO1L1P SPAG16 POLE3 ZBTB1 PSMD10 H4C12 ELK4 TSPY4 TXNL1 SNRNP70 SIRT5 SNORD2 MAFF VMP1 TBC1D5
RPGRIP1L ZNF346 PDS5A MTRF1L PHF12 OFD1 GUSBP3 FAM27B OTOAP1 ANKRD20A4P GTF3C2 VRK1 TSPY3 WHAMMP2 ZFP91-CNTF ATF4 CCDC47 PSMD9 ZNF829 GSPT1 SLU7 MAPKAPK5 PEX14 FNDC8 ESCO2
ANKFY1 SH3KBP1 PRR20A MRPL58 FBN1 SUV39H2 WRNIP1 PPAN H3C13 MIR3180-4 LAMTOR2 SMARCA1 YIPF3 DNAJB11 EIF4A3 ZW10 VMAC AHSA2P H4C2 PHF5A WDR44 MIR663A SLX1A-SULT1A3 TBC1D3G RNU11
DDX3Y HPD MIR762 TSPY1 FSIP1 SNORD16 INTS9 MAP2K2 NMT1 MAGOHB MTRNR2L6 DFFA BLVRB ZCWPW1 H2BC4 SRGAP2B H3C10 MRPS7 VPS29 NUDT2 SLC15A4 ZFC3H1 POLDIP3 NPIPB3 IFT80
SF3A1 SNAR-A13 SMC4 CHMP6 SNAR-B1 ZHX1 RPS2 IMP3 ZNF444 H2BC21 FKBPL ROCK1P1 WDR6 GCA FAAH COX7B R3HDM1 MKKS SRSF5 RAMAC POLR2J2 TMEM59 H2AC8 LACC1 WDR19
RGPD6 TLK2 TIPIN NBPF10 DARS1 MIR3190 FRG1BP TCP10L3 NSUN3 HERC1 SMC1B CHMP4A ACVR2A CCNG1 H2AC18 ATPSCKMT COL6A4P1 ANKRD17 MORF4L2 WASH2P ABI2 AMDHD2 FAM138A MAPKAPK2 IFT46
BCL7C H2BC8 CT45A3 ARF3 WASH5P ZNF286B KIF18B SBDS SNHG3 H2AC19 CNOT9 MTRNR2L3 MIR658 SAP18 LRSAM1 MST1 FGF7P3 TOR1AIP1 GORASP2 PPIAL4D FUNDC1 G6PD ADAT1 TMEM88 SMC5
SAMD8 SPG21 EGR1 ANKRD18A FNTA APEX1 CEP350 POLR2E SNORD35B SEC63 TIMM22 MRPS18C SREK1 AFF4 ATF6 ZFP30 DIDO1 PRAMEF15 NCOA4 STAR DHDDS UBE2F MIR933 AKR7A2 LINC00240
EIF3L TMPO UBALD1 RBBP4 PRTG ZNF652 TCTN1 RPL4 RNF151 HERC2P2 WASHC4 MDH1B NAA35 RAD23A RNPC3 SNAR-C2 PTGES3 SETD1A UBL3 RBBP8 EIF5B RAB1B TRA2A GGH TLE3
SPC25 BRD7 ZNG1A SNX21 HSBP1 MIR3143 WDR12 ASPH FUNDC2 NCAPG2 HSPA4 CACYBP PPP1R2 RPS6 EDEM3 H2AC17 TSPYL1 ATP6V1H USP47 PKD1 SNAR-D MRTFB DHRS4L2 NFYC BDNF-AS
PUF60 PFKFB2 ZNF79 COQ3 TEX9 TARDBP H2BC14 SEC23B PKD1P1 SMG7 HELQ MMS22L POLR2J3 IKZF5 RNF44 CCT5 UBE2Q2P2 NUCKS1 TMEM43 MTRNR2L8 OPA1 CD2AP SCRIB NKTR RRN3P3
HNRNPA0 PMF1-BGLAP NSRP1 NUMA1 HMGN5 SRSF10 KBTBD6 H2AC7 RAB35 HNRNPDL PDRG1 CHST12 ETFA ATP5PB RBM39 MOB1B HASPIN RELCH RBPJ ZNF559-ZNF177 MIR4470 DCAKD MTHFD1 UBE2F-SCLY ZNF140
ID1 RPS28 QKI MRE11 NANS SNAR-C4 DZIP3 H4C3 TBC1D3F BOLA2 TAS1R1 MAU2 PSMB2 SUPT5H EXOC8 MFSD8 UBE2D2 ASNSD1 MTRNR2L2 ZZZ3 TTTY20 H2BC20P SNRPA ZNG1F ZNG1C
PPP1R12A ANAPC5 SKA3 CCDC28A TEKT4P2 DRC4 NUTF2 MRPL12 DCAF16 SYP AGA ADAT3 GRK4 TMEM183A MST1P2 RNU4ATAC TP53 KIF24 SLC25A4 PBLD FGF11 FAM161B SH3BGRL AURKAIP1 OSBPL6
DCAF11 H4C4 PIK3R2 STYXL1 SLC7A5 H4C5 NFAT5 SMARCC1 PCMTD1 CLPTM1 FAM138D MIR3180-2 CENPBD1P ANKRD54 GCLC H2AC12 ABCC6P1 MIR3191 ZNF614 GGA1 SYNGR4 SUCLG1 MYH10 TUBGCP5 YOD1
RICTOR JOSD2 CENPC PTGR2 ZNF500 PRR20E GPN3 MIR659 FAM201A SRP19 USP9X ATP5F1C RILPL1 SMYD5 UBQLN4 NANP MED22 PPOX ENO4 NAA38 DHRS2 MDM2 NOP14 REXO1L2P CENPB
ABCF2 RPPH1 RBM26 MAK16 SPTBN4 RIBC1 RSL24D1 PHB1 EEF1G MIR663B MIR1973 NIF3L1 EML6 HNRNPK NOA1 WDR89 IDH3G SCAMP4 EMD PRR20C NPTN MTAP RPL23A MIR4741 NFYB
ERGIC2 FUS PPP1CC TOPORS MIR423 CHIC2 COX11 USP37 HTT-AS IREB2 HERC2P4 MIR4523 ZNF582 TYW1 COQ9 OSBPL11 HDAC6 WDR59 CDC123 WRAP73 BOD1L1 BANP RACGAP1 INTS13 RPL26
SNORA3A SEC62 LINC00273 CD55 WRN ZNF414 H4C14 CHCHD4 PARP2 PSPH CAB39L TTC3 SMG5 LYRM7 ANKRD13C GPBP1 DNTTIP2 PNN TCF3 HDAC10 PTRH2 RFC1 DDHD2 PACS2 NMRAL1
MIR3180-3 SSR1 NFATC3 NCOA7 SRCAP LSM3 DNAJC27-AS1 HTT TADA3 MRPL19 SHPRH NCAPG VAC14 NPM1 ETF1 H3C14 ARPC4 SH3GL1 PPIAL4F MIR3180-1 TTC28 SNORD1C GMPPA MIR4781 ZNG1E
SULT1A4 BUB1B PAXBP1 COPS3 HSPA4L RNASEH2C DDX20 ARFGAP1 NUP37 SNORA78 NOP58 CASTOR2 DDX11L2 TAOK1 MBTPS1 NDUFA11 PPAN-P2RY11 PIH1D1 PCBP2 FUBP1 DCAF6 FDPS SLX1B-SULT1A4 NUDT19 TOR1A
PMF1 FCSK COPB2 COQ6 SYNGR2 MYO19 H3C2 ABHD11 HERPUD2 ZRANB3 SUGP1 SPTSSA CPSF3 UHRF2 HNRNPM CHMP1A CYB561D1 PGAM5 PCBD1 CHURC1 CIAPIN1 SF1 PSMG1 PSMD2 AGL
LARS1 RNU12 RPS15 SNRPG CETN3 NOL11 ANKRD49 PPP1R42 SVIP KAT6A CLPB RPL10A EXOSC10 MTFR1L MIR4734 SMN1 ZNF512B DUX4L4 MPC2 DBF4B UNK PPIL3 H2BC12 SNAPC2 TTC32
CFAP53 NOL9 TSPY8 PTPMT1 RNASE4 SNORD18A PCM1 RNF167 TRIM37 RAB33B NBPF9 PDE12 ING3 TRAPPC1 WASH3P GTF2A1 ABCC6 PPIAL4G MTMR8 CAHM NFKBIA SLC39A9 TAB3 FAM138E KIN
FAM27C CCDC25 H2BC7 ZNF286A KAZALD1 RSRC2 ZBED11 HERC2P3 DMXL1 ZBTB42 VDAC3 FAM197Y2 CDC5L GUSBP1 PLOD2 LPXN CUL3 HERC2 REPS1 PKIG C1RL-AS1 GALNT13 LRTOMT CCT8 H4C15
PURG PPIAL4C SLC7A5P2 CCDC157 CHRAC1 ATXN2L CSDE1 GRWD1 ZNF155 CDC26 SNHG9 SETD5 SNX1 ZNF850 PRPF4 CEP76 MIR4485 MARCHF7 PRDX1 PSMD5 MIR3180-5 SNORA17B SNORA17A CTNNA1 GGA3
HIGD2A MRPL57 PPM1G CHERP MRPS14 THAP1 MIR3648-1 PLEKHM3 GOLT1A TMCO1 TSPYL4 ITGB1BP1 THADA CENPV DDX19A SUPT16H H2AC21 CREBZF FASTKD2 H3C3 ENOPH1 PRAMEF11 H1-2 AKT1S1 SNRPC
ACO2 GUSBP2 ZWILCH CLP1 H3C4 TBC1D3H FRG1 COQ2 FOXK2 OSGEP BCLAF1 ZDHHC5 SSR4 STK25 ATP5MC1 OR8B8 ATG4A GPATCH3 DDX11L10 NEIL3 TMEM79 MAD1L1 TMEM183BP MIR3944 SLC25A21
PPP1R15A RIBC2 TIMM23 NMD3 SLC7A5P1 ANAPC4 RC3H2 SCAMP3 CNP VANGL2 MIR4516 TRIM25 INKA2 RPL12 YBEY TMEM107 H1-10-AS1 POP7 RBMS1 DDX42 CLPX ZKSCAN5 SMARCD2 H2AC4 DUSP3
KBTBD7 RPS9 METTL16 CCNJ RPL24 LRRC28 ZNF559 HMBOX1 CHUK TMEM242 AP4E1 FAM86B2 DDX3X MMP14 ALDH16A1 SERPINC1 ETV5 ZNF24 SPDL1 SEPTIN7P9 SENP7 AHCYL2 FADD NOCT NSUN7
PRPF31 KIAA1191 C1RL YY1 ZNF219 PDCL3 AHCTF1 HSP90AB1 AHSA1 RRAGA SETDB2 B3GNT6 POLE CFAP70 SLC25A11 PIBF1 MAD2L1BP H4C16 THAP7 SMARCAL1 TNRC18 TP53RK CCM2 HELLS SLC66A1
TSLIG1 ECSIT ANKRD36B GTPBP2 CHAF1A GPR19 USP39 PIM1 PPCDC RAB34 TROAP MYSM1 TMEM255A SLC9B2 NUDT5 RAPGEF6 HCFC1R1 RNF121 CHFR INO80 ZNF341 MICOS10 TMEM41B ACADSB RPL23
RFC3 TMEM18 CIAO2A SNAR-B2 EEF2KMT SEPTIN10 MDH2 SCO2 POU4F1 SOWAHC FAM138F SLX1A CNTROB RFC5 ICMT RBM4B SLC25A28 UBR3 XPC SNORD105 ERLIN2 MYBL1 EHD1 ABCD1 TASOR2
ATF7 MRPL52 RPL27A SPA17 TRAPPC2 SMARCA5 HBQ1 RALBP1 THAP7-AS1 LSM14A H2AC6 HEATR5A NUP133 BANF1 ZNG1B UBE2N MAD2L1 COASY PLEKHH3 TXNDC9 NKRF MEPCE LIN37 TSPY2 NOMO2
ECHS1 TAF1D RUMY4 CIAO2B NUCLEOLIN ZNF717 FZD6 BCAS3 ZBTB10 EFL1 H4C11 DBR1 TTC14 CES2 MIR3678 MIR1538 ADSS2 PALS1 ASXL1 ZNF783 SMG7-AS1 PAIP1 ADPRH SACK1G CNNM2
RBM26-AS1 DHFR2 ESF1 BTBD10 PRDM4 SNAPC3 SPTY2D1 ERCC6L2-AS1 PLD2 SLC35B4 SNORD58B GLYATL1 LINC01138 NBPF11 MAP3K7 SNHG7 FLVCR1 CHURC1-FNTB POLR2B ATP1A1-AS1 STAT3 NPIPA1 CCNT1 ZNF317 GGNBP2
ERICH6 CCT6A SNORA21 EIF2AK2 HMOX2 ANKRD13C-DT ADNP2 H2BC18
